Organism: Homo sapiens
Source: Probes & Drugs

Targets (4):
- CYP2C19 (cytochrome P450 family 2 subfamily C member 19): biochemical pActivity 5.92
- CYP2C9 (cytochrome P450 family 2 subfamily C member 9): biochemical pActivity 5.42
- CYP3A4 (cytochrome P450 family 3 subfamily A member 4): biochemical pActivity 6.03
- PLK4 (polo like kinase 4): biochemical pActivity 8.89

Compound: PD083129
